GNPTG (Homo sapiens): relations recorded in curated interaction databases

GNPTG interacts with ANAPC15 (IntAct/BioGRID) [PMID 26496610]; B3GALT2 (BioGRID) [PMID 26186194]; C22orf42 (BioGRID) [PMID 33961781]; C5AR1 (BioGRID) [PMID 33961781]; CATSPERE (BioGRID) [PMID 33961781]; CBLN4 (BioGRID) [PMID 33961781]; EFEMP2 (BIND) [PMID 16200072]; ELSPBP1 (BioGRID) [PMID 33961781]; GGH (BioGRID) [PMID 33961781]; GNPTAB (BIND/IntAct/BioGRID) [PMID 16200072, 26385638, 28514442]; GPIHBP1 (BioGRID) [PMID 33961781]; ISLR (BioGRID) [PMID 26186194]; ITSN1 (IntAct) [PMID 35914814]; LGALS1 (BioGRID) [PMID 33961781]; NTAQ1 (IntAct/BioGRID) [PMID 28514442, 33961781]; OLFM4 (BioGRID) [PMID 26186194]; PDYN (BioGRID) [PMID 26186194]; PICK1 (BioGRID) [PMID 33961781]; PLOD1 (BioGRID) [PMID 33961781]; PRG2 (BioGRID) [PMID 33961781]; PRKN (BioGRID) [PMID 35256949]; PTPRK (BioGRID) [PMID 26186194]; PXYLP1 (BioGRID) [PMID 33961781]; RETREG3 (BioGRID) [PMID 26186194]; SGCZ (BioGRID) [PMID 33961781].
GNPTG interacts with SPSB3 (IntAct/BioGRID) [PMID 28514442]; SRPK1 (IntAct) [PMID 23602568]; TAFAZZIN (BioGRID) [PMID 26186194, 33961781]; TGOLN2 (BioGRID) [PMID 35696571]; TMEM25 (BioGRID) [PMID 26186194]; UNC93B1 (IntAct/BioGRID) [PMID 30833792]; UPF1 (BIND/IntAct/BioGRID/HPRD) [PMID 15231747]; ZPLD1 (IntAct/BioGRID) [PMID 28514442].